inter-male aggressive behavior
Rattus norvegicus, Gene Ontology annotations

Aggressive behavior based on competition between males of the same species over access to resources such as females, dominance, status, etc. and characterized by noise, threats, and is often less injurious.

Identifier: GO:0002121
Synonyms: inter-male aggression
Parent terms: is a aggressive behavior
Aspect: biological process
Evidence codes: ISO sequence orthology

Genes annotated directly: acts upstream of or within, ISO (4):
Gcnt4, Kirrel3, Trpc2, Xndc1n
